Organism: Homo sapiens
Source: Enrichr library lncHUB lncRNA Co-Expression
Set type: genes whose expression correlates most with the named gene across public RNA-seq samples
Resource: https://amp.pharm.mssm.edu/lnchub/

Genes (100):
- ADAMTS20 (ADAM metallopeptidase with thrombospondin type 1 motif 20)
- AGO1 (argonaute RISC component 1)
- ANKIB1 (ankyrin repeat and IBR domain containing 1)
- ANKRD33 (ankyrin repeat domain 33)
- ARID2 (AT-rich interaction domain 2)
- ATAD2B (ATPase family AAA domain containing 2B)
- BOLL (boule RNA binding protein)
- C18orf54 (chromosome 18 open reading frame 54)
- CASP8AP2 (caspase 8 associated protein 2)
- CCDC144NL (CCDC144A N-terminal like (pseudogene))
- CCDC169-SOHLH2 (CCDC169-SOHLH2 readthrough)
- CEP85 (centrosomal protein 85)
- COX7B2 (cytochrome c oxidase subunit 7B2)
- CRAMP1 (cramped chromatin regulator 1)
- CREBBP (CREB binding lysine acetyltransferase)
- CT45A1 (cancer/testis antigen family 45 member A1)
- CT45A10 (cancer/testis antigen family 45 member A10)
- CT45A2 (cancer/testis antigen family 45 member A2)
- CT45A3 (cancer/testis antigen family 45 member A3)
- CT45A5 (cancer/testis antigen family 45 member A5)
- CT45A6 (cancer/testis antigen family 45 member A6)
- CT45A7 (cancer/testis antigen family 45 member A7)
- CT45A8 (cancer/testis antigen family 45 member A8)
- CT45A9 (cancer/testis antigen family 45 member A9)
- CYP51A1 (cytochrome P450 family 51 subfamily A member 1)
- DDHD1 (DDHD domain containing 1)
- DDI2 (DDI proteasomal shuttling factor 2)
- DDX53 (DEAD-box helicase 53)
- ELK4 (ETS transcription factor ELK4)
- EZHIP (EZH inhibitory protein)
- FAM47C (family with sequence similarity 47 member C)
- FFAR2 (free fatty acid receptor 2)
- GATAD1 (GATA zinc finger domain containing 1)
- GTSF1 (gametocyte specific factor 1)
- H4C7 (H4 clustered histone 7)
- INTS2 (integrator complex subunit 2)
- KRIT1 (KRIT1 ankyrin repeat containing)
- LINC02203 (long independently transcribed non-coding RNA 2203)
- LRRD1 (leucine rich repeats and death domain containing 1)
- MAEL (maelstrom spermatogenic transposon silencer)
- MAGEA10 (MAGE family member A10)
- MAGEA12 (MAGE family member A12)
- MAGEA2 (MAGE family member A2)
- MAGEA2B (MAGE family member A2B)
- MAGEA3 (MAGE family member A3)
- MAGEA6 (MAGE family member A6)
- MAP3K7 (mitogen-activated protein kinase kinase kinase 7)
- MGA (MAX dimerization protein MGA)
- MS4A13 (membrane spanning 4-domains A13)
- MYSM1 (Myb like, SWIRM and MPN domains 1)
- NIPBL (NIPBL cohesin loading factor)
- OR2L8 (olfactory receptor family 2 subfamily L member 8)
- OR4M2 (olfactory receptor family 4 subfamily M member 2)
- OR4N4 (olfactory receptor family 4 subfamily N member 4)
- OR51A2 (olfactory receptor family 51 subfamily A member 2)
- OR51A4 (olfactory receptor family 51 subfamily A member 4)
- OR51B6 (olfactory receptor family 51 subfamily B member 6)
- OR51C1 (olfactory receptor family 51 subfamily C member 1)
- OR51F1 (olfactory receptor family 51 subfamily F member 1)
- OR51F2 (olfactory receptor family 51 subfamily F member 2)
- OR51G1 (olfactory receptor family 51 subfamily G member 1)
- OR51I2 (olfactory receptor family 51 subfamily I member 2)
- OR51L1 (olfactory receptor family 51 subfamily L member 1)
- OR51S1 (olfactory receptor family 51 subfamily S member 1)
- OR51T1 (olfactory receptor family 51 subfamily T member 1)
- OR52B6 (olfactory receptor family 52 subfamily B member 6)
- OR52H1 (olfactory receptor family 52 subfamily H member 1)
- OR52R1 (olfactory receptor family 52 subfamily R member 1)
- OR8A1 (olfactory receptor family 8 subfamily A member 1)
- OR8G1 (olfactory receptor family 8 subfamily G member 1)
- OR8G5 (olfactory receptor family 8 subfamily G member 5)
- PASD1 (PAS domain containing repressor 1)
- PBOV1 (prostate and breast cancer overexpressed 1)
- POTEB (POTE ankyrin domain family member B)
- POTEB2 (POTE ankyrin domain family member B2)
- POTEB3 (POTE ankyrin domain family member B3)
- POTEG (POTE ankyrin domain family member G)
- POTEH (POTE ankyrin domain family member H)
- POTEM (POTE ankyrin domain family member M)
- PRR20G (proline rich 20G)
- PYDC2 (pyrin domain containing 2)
- RBM46 (RNA binding motif protein 46)
- RBM48 (RNA binding motif protein 48)
- SAGE1 (sarcoma antigen 1)
- SLC26A5 (solute carrier family 26 member 5)
- SPDYE2 (speedy/RINGO cell cycle regulator family member E2)
- SPDYE2B (speedy/RINGO cell cycle regulator family member E2B)
- SPDYE6 (speedy/RINGO cell cycle regulator family member E6)
- TBC1D32 (TBC1 domain family member 32)
- TDRD15 (tudor domain containing 15)
- TENM2 (teneurin transmembrane protein 2)
- TKTL1 (transketolase like 1)
- TNRC6B (trinucleotide repeat containing adaptor 6B)
- TPTE (transmembrane phosphatase with tensin homology)
- TSPYL6 (TSPY like 6)
- TUT4 (terminal uridylyl transferase 4)
- VPS50 (VPS50 subunit of EARP/GARPII complex)
- ZBTB11 (zinc finger and BTB domain containing 11)
- ZNF479 (zinc finger protein 479)
- ZNF595 (zinc finger protein 595)

Set: LINC01193
